Transcription factor: ZZZ3 (zinc finger ZZ-type containing 3)
Species: Homo sapiens
Database: ChEA3, GTEx co-expression library
Content: the 300 genes whose expression follows the factor's most closely across GTEx samples

Co-expressed genes (300):
UTP25, ZNF146, SMAD5, ZNF644, XPC, ZNHIT6, TNPO1, ZNF501, FKTN, ALKBH8, MTX3, LRRC58, TMEM267, MTAP, METTL16, ZNF268, TCF12, CHD9, GOPC, ZNF621, RAD50, TAF1, UTP20, SYNCRIP, PBRM1,
PCDHGB4, RHBDD1, FRMD6, KIRREL1, CWC22, UTP23, EIF2AK4, CITED2, EEA1, DPY19L4, DHX29, SCAF8, RBM43, ZXDA, TAF2, ICE2, SNAI2, SMARCE1, KLHL9, DTWD1, AIRIM, EPRS1, CCAR1, MBTPS2, UGDH-AS1,
PCDH18, LARS1, AASDH, ASCC3, ZNF354C, PDS5A, TCEA1, ZC3HAV1L, MED1, BRIX1, QSER1, ZNF322, YY2, TRPM7, ESF1, PUM1, RAB3GAP1, NOL8, SBF2, DCAF17, LATS1, PTPN14, ABCE1, SRP72, ZNF84,
HOXC8, XPOT, IARS1, THOC2, SRFBP1, ANKRD17, IRS1, FBXL4, WDR36, BAZ1B, FBXW8, NOC3L, WDR75, VGLL3, LINC00630, TMX3, EDA2R, HTR7P1, IL6ST, POLR1F, HEATR1, TRIAP1, WRN, PPIG, GPX8,
DHX33, RIOK2, SLC38A2, AP4E1, LSM14A, PCDHGA11, KRR1, SMARCAD1, ZNF260, ITPRIPL2, RIMOC1, ZBTB38, ETAA1, FBXO22, LINC01376, FZD6, STAG1, MYOF, TRAM2, NOM1, HOXC6, ACBD3, WASHC5, RPL7L1, TAF1A,
PRRC1, NUP160, KLHL20, DNAJC13, KTN1-AS1, ACVR1, GAS6-DT, ZCCHC4, TAF1B, VIRMA, API5, PRIMPOL, PSMD5, CCDC122, TRIP11, RSL1D1, NCK1, ICE1, SLC30A5, SHQ1, CD109, POFUT1, BICC1, ZNF45, EVC,
GTF2H1, METTL15, ZSCAN23, LINC01117, ALG11, TMEM184C, CHAMP1, MDM2, ZNF649, CDK4, ARSK, MON2, ZNF343, RCN1, LNCTAM34A, CASP8AP2, G3BP1, SEC31A, MAK16, PCNX4, FCF1, MTDH, TGFBRAP1, CYP7B1, EIF3A,
NIFK, PCDHGA7, AIMP1, PRPF40A, FAM133B, GOLGA5, WDR89, TRMT13, SEC24B, GNG12, TMTC3, EXT2, SLC30A6, ZNF234, DDX18, ZNF665, GABPA, UTP15, ZNF311, C11orf58, UFL1, MAP4K5, COPS2, ALG10B, LINC03124,
TTC27, GUSBP5, ZNF623, TBC1D23, RYK, WARS2, EXOC4, SKIC3, URI1, TEAD1, LAMC1, WDR43, TIGD6, SEC23IP, CALU, DOCK7, COMMD2, BTBD7, QNG1, DCBLD2, ALKBH2, ERCC8, NUP54, EPG5, COX10-DT,
KCTD18, ZNF148, ZNF225, ELAC1, HMGXB4, FUBP3, OLFML3, ZNF32-AS2, ZNF197, ZNF283, CHML, SS18, U2SURP, SET, TRAM1, CFAP97, ZNF26, RMP64, ZBTB1, ERCC6L2, DSE, NARF, ZMYM1, MAP3K7, GTF2H3,
ZNF383, FKBP9, BDP1, TYW1, HOXC-AS2, EMC1, KNOP1, FAF2, DCTD, VASN, DEK, ZNF699, NUFIP1, POGLUT2, FAT1, ZNF790, FPGT, SP3, WASHC4, PARD3B, CSNK1G3, TAS2R5, PPIL4, ADAMTS6, VPS9D1,
C6orf120, LINC01204, PHAX, MMP14, FBN1, TWIST1, TMEM64, SHPRH, ANKRD28, EVC2, EIF2B1, PTAR1, ZNF805, ZNF214, ATP6V0D1, AMOTL2, TRMT5, CRK, GTPBP10, TMEM43, REST, NUCLEOLIN, BCL2L2-PABPN1, COL5A2, SENP6
